DARIFENACIN
Homo sapiens, DGIdb

Targets (6):
- CHRM3 (cholinergic receptor muscarinic 3): inhibitor; ChEMBL, GuideToPharmacology, TEND, TTD, TdgClinicalTrial
- CHRM5 (cholinergic receptor muscarinic 5): inhibitor; GuideToPharmacology
- CHRM1 (cholinergic receptor muscarinic 1): inhibitor; GuideToPharmacology
- CYP2D6 (cytochrome P450 family 2 subfamily D member 6 (gene/pseudogene)): FDA, PharmGKB
- CHRM2 (cholinergic receptor muscarinic 2): inhibitor; ChEMBL, GuideToPharmacology
- CHRM4 (cholinergic receptor muscarinic 4): inhibitor; GuideToPharmacology
